# Focal Nodular Hyperplasia

Organism: Rattus norvegicus
Source: Rat Genome Database disease ontology annotations
Evidence codes: IEP expression pattern; ISO sequence orthology

Solitary or multiple benign hepatic vascular tumors, usually occurring in women of 20-50 years of age. The nodule, poorly encapsulated, consists of a central stellate fibrous scar and normal liver elements such as HEPATOCYTES, small BILE DUCTS, and KUPFFER CELLS among the intervening fibrous septa. The pale colored central scar represents large blood vessels with hyperplastic fibromuscular layer and narrowing lumen.

Genes annotated directly (7):
- Gstp1 (glutathione S-transferase pi 1): IEP PMID:3965145
- Notch1 (notch receptor 1): ISO PMID:23870033
- Dll4 (delta like canonical Notch ligand 4): ISO PMID:23870033
- Ephb4 (EPH receptor B4): ISO PMID:23870033
- Cdkn1c (cyclin-dependent kinase inhibitor 1C): IEP PMID:3965145
- Efnb2 (ephrin B2): ISO PMID:23870033
- Tek (TEK receptor tyrosine kinase): ISO PMID:23870033

Identifier: DOID:9000970
Synonyms: Focal Nodular Hyperplasias
Parent terms: is a liver disease
